Set: FAD binding (GO:0071949)
Species: Danio rerio
Database: FishEnrichr library GO Molecular Function 2018
Set type: genes annotated to a Gene Ontology molecular function

Genes (12):
- cyb5r1 (cytochrome b5 reductase 1)
- mical1 (microtubule associated monooxygenase, calponin and LIM domain containing 1)
- cyb5r3 (cytochrome b5 reductase 3)
- cyb5r4 (cytochrome b5 reductase 4)
- cyb5r2 (cytochrome b5 reductase 2)
- d2hgdh (D-2-hydroxyglutarate dehydrogenase)
- prodh2 (proline dehydrogenase 2)
- mthfr (methylenetetrahydrofolate reductase (NAD(P)H))
- sqor (sulfide quinone oxidoreductase)
- prodha (proline dehydrogenase (oxidase) 1a)
- mical3b (microtubule associated monooxygenase, calponin and LIM domain containing 3b)
- mical3a (microtubule associated monooxygenase, calponin and LIM domain containing 3a)
